GeneRIF Biological Term Annotations
Organism: Homo sapiens
Source: Harmonizome
Statements describing functions of genes distilled from biomedical publications

## kennedy
Genes: AR, CASP3

## mm1
Genes: MYC, PFDN5, PRNP, RNF115, TP73, WNT4

## rnf
Genes: RNF168, RNF8, UBE2N, UBE2V2

## angiotensins
Genes: AGT, AGTR1, AGTR2, ENPEP, REN

## quetiapine
A dibenzothiazepine that has formula C21H25N3O2S. (Chemical Entities of Biological Interest Ontology, CHEBI_8707)
Genes: ABCB1, DRD2, SLC6A2

## attitudes
Genes: DMD, IGF2, PAH, SLC6A4

## s605
Genes: SLC9A3, SYT1

## t712
Genes: ACTB, GLI1, MNX1

## pamp
Genes: ADM, RIGI, LGALS3, MAPK14, TLR3, TLR7

## syx13
Genes: CHMP2B, NEWENTRY

## suite
Genes: BCL6, CSMD1, IL10, MAF, MIR200B, PDYN

## sialometaplasia
Genes: MKI67, TP53

## susd2
sushi domain containing 2.  (NCBI Entrez Gene Database, 56241)
Genes: CABIN1, CAMK1G, SUSD2

## e2e3e4
Genes: APOE, ITGB3, TNF

## foramina
Genes: ALX4, MSX2

## sc54
Genes: CDK1, CEP152

## nephroblastoma
A kidney cancer that affects the kidneys and typically located_in children. (Human Disease Ontology, DOID_2154)
Genes: AMER1, CD44, ICAM1, CCN3, UMOD

## densa
Genes: AVPR2, COL7A1, NOS1, PTGES, PTGS2

## waters
Genes: CSNK2A1, RAPGEF3, SCGB1A1, SFTPD

## inversin
Genes: INVS, OFD1

## tartrate
Genes: ABCC1, ACP5, PAX6

## phe79
Genes: CSF2RB, MAP1LC3A

## mir135
Genes: APC, MIR135A1

## mir6153p
Genes: LCOR, MIR615

## pai1844ga
Genes: PLAT, SERPINE1

## pgi
Genes: BGN, GPI, NEWENTRY, PGC, PTGS1, PTGS2

## s518
Genes: CD44, NF2

## s70e
Genes: BAK1, BCL2

## mc159
Genes: CASP8, FADD, TNF

## thia
Genes: AGER, APP, CHRNA3, CHRNA9, EDNRB, KCNS1

